HP_DECREASED_CIRCULATING_IMMUNOGLOBULIN_CONCENTRATION
Homo sapiens, MSigDB 2026.2.Hs, Human Phenotype Ontology

Decreased circulating immunoglobulin concentration. An abnormally decreased level of immunoglobulin in blood. [https://orcid.org/0000-0002-0736-9199]

Exact source: HP:0004313

Members (231):
MAN2B1, NBN, CARS1, KDM6A, TNFRSF13C, ATM, KNSTRN, IFIH1, SIK3, PIGG, CTPS1, SLC19A1, RFXANK, NAE1, B2M, BACH2, SASH3, REL, SLC5A6, CCND1, ZAP70, OAS1, PIK3R1, ICOSLG, SLC39A7,
TNFRSF11A, CD27, DOCK11, CNBP, TCF3, GTF2H5, SPI1, PIGT, RAD50, NHEJ1, IRF4, RAC2, RAG2, ITK, IGKC, UHRF1, PIK3CG, EPG5, IKBKB, SEL1L, IKBKG, KRT14, TYMS, RFXAP, PMM2,
CD19, RTEL1, TRMU, PRF1, EXTL3, POLD3, RASGRP1, STAT2, LRBA, MAP3K14, MPLKIP, AARS1, STIM1, PTEN, ERCC3, JAK3, SAMD9L, CD3D, MS4A1, WAS, NFE2L2, CD40LG, FAS, RNU6ATAC, CIITA,
CD3G, CCBE1, LIG1, LCK, ZNF341, CISD2, TOM1, DBR1, SPPL2A, KMT2D, TOP2B, TRNT1, CBLB, PSMB9, SEC61A1, SLC46A1, SKIC3, CTLA4, CASP8, MTHFD1, ZEB2, SKIC2, LETM1, PIK3CD, PLCG2,
HLA-DQA1, CD55, RPA1, TCN2, TARS1, CD40, IGHM, BLNK, DOCK8, BCL10, CSNK2A1, IL2RA, LAMTOR2, CTNNBL1, IRF2BP2, KRT5, CARD11, RAI1, RIPK1, DNMT3B, MTOR, IL6ST, STX11, SLC7A7, MCTS1,
RNF113A, FASLG, LAT, CTBP1, MAN2B2, PTCRA, TLR8, MSN, TIMM8A, LRRC8A, ITGAV, LYN, CDCA7, CD79A, TTC7A, CD81, CCNO, FAT4, IGHG2, NELFA, SH2D1A, PTPRC, RECQL4, AICDA, IGLL1,
TONSL, UNG, ADAMTS3, XIAP, SLC25A13, ATP6AP1, IL2RG, ERCC2, CARMIL2, ZBTB24, ORAI1, IKZF2, FBXL4, DCLRE1C, BTK, SP110, RBM8A, SMARCAL1, CASP10, ZNF808, PRIM1, CPLX1, ITCH, TRAF3, RFX5,
RNF168, IVNS1ABP, ATP6AP2, VPS33A, IL21, POLE, IL6R, OTULIN, MGAT2, IKZF1, RNF31, HYOU1, AK2, STXBP2, TP53, NSD2, ARHGEF1, RAG1, PLVAP, TNFRSF9, SYK, SON, IPO8, CD247, CAVIN1,
CXCR4, NFKB1, ICOS, SPINK5, STAT3, UNC13D, ADA2, NFKB2, CR2, TNFRSF13B, POLD1, MYSM1, IL21R, CD70, HELLS, NFKBIA, SH3KBP1, FLNA, GTF2E2, ADA, ITPR3, HLA-DQB1, FNIP1, MOGS, CD79B,
RMRP, ALG12, CD3E, TFRC, RNU4ATAC, BLM
